Organism: Homo sapiens
Source: Gene Ontology annotations
Aspect: cellular component
Evidence codes: IBA biological aspect of ancestor; IDA direct assay; IEA electronic annotation; ISS sequence or structural similarity; TAS traceable author statement

Genes annotated directly (12):
- SMPX (small muscle protein X-linked): is active in, IBA | located in, IEA
- PGM5 (phosphoglucomutase 5): located in, IDA PMID:8175905
- KRT19 (keratin 19): located in, IDA PMID:16000376
- ANK3 (ankyrin 3): located in, TAS PMID:21223964
- ANK2 (ankyrin 2): located in, ISS (part of cell of skeletal muscle)
- SYNM (synemin): is active in, IBA | located in, IDA PMID:16777071; IDA PMID:18342854
- SVIL (supervillin): located in, IDA PMID:12711699; IEA
- PLEC (plectin): located in, TAS PMID:21223964
- FLNC (filamin C): located in, TAS PMID:21223964
- VCL (vinculin): located in, IDA PMID:9415431; ISS
- DMD (dystrophin): located in, IDA PMID:16000376
- AHNAK (AHNAK nucleoprotein): located in, IEA; ISS (part of skeletal muscle tissue) PMID:21940993

Genes annotated directly: located in, IEA (4):
- SDC4 (syndecan 4)
- FXR1 (FMR1 autosomal homolog 1)
- DAG1 (dystroglycan 1)
- HOMER1 (homer scaffold protein 1)

GO term: costamere
Regular periodic sub membranous arrays of vinculin in skeletal and cardiac muscle cells, these arrays link Z-discs to the sarcolemma and are associated with links to extracellular matrix.
Identifier: GO:0043034
Parent terms: is a cellular anatomical structure; part of myofibril
